voltage-gated potassium channel activity involved in atrial cardiac muscle cell action potential repolarization
Bos taurus, Gene Ontology annotations

Enables the transmembrane transfer of a potassium ion by a voltage-gated channel through the plasma membrane of an atrial cardiomyocyte contributing to the repolarization phase of an action potential. A voltage-gated channel is a channel whose open state is dependent on the voltage across the membrane in which it is embedded.

Identifier: GO:0086089
Synonyms: voltage-gated potassium channel activity involved in atrial cardiomyocyte action potential repolarization
Parent terms: is a voltage-gated potassium channel activity involved in cardiac muscle cell action potential repolarization
Aspect: molecular function
Evidence codes: IEA electronic annotation

Genes annotated directly (3):
- KCNA5 (potassium voltage-gated channel subfamily A member 5): enables, IEA
- KCNJ5 (potassium inwardly rectifying channel subfamily J member 5): enables, IEA
- KCNQ1 (potassium voltage-gated channel subfamily Q member 1): enables, IEA
